Organism: Homo sapiens
Source: Harmonizome dataset GO Cellular Component Annotations
Set type: cellular component
Association: gene-cellular component associations from curated gene annotations
Measurement: association by literature curation

Genes (12):
ATP6V0A4, ATP6V1G2, ATP6V0D1, ATP6V0A1, ATP6V1F, ATP6V1G1, ATP6V0D2, ATP6V1B1, ATP6V1D, TCIRG1, ATP6V0A2, ATP6V1G3

Set: proton-transporting v-type atpase complex
A proton-transporting two-sector ATPase complex that couples ATP hydrolysis to the transport of protons across a concentration gradient. The resulting transmembrane electrochemical potential of H+ is used to drive a variety of (i) secondary active transport systems via H+-dependent symporters and antiporters and (ii) channel-mediated transport systems. The complex comprises a membrane sector (V0) that carries out proton transport and a cytoplasmic compartment sector (V1) that catalyzes ATP hydrolysis. V-type ATPases are found in the membranes of organelles such as vacuoles, endosomes, and lysosomes, and in the plasma membrane. (Gene Ontology, GO_0033176)
Link: http://amigo.geneontology.org/amigo/term/GO:0033176
